Gene set: positive regulation of rRNA processing
Species: Homo sapiens
Database: Harmonizome dataset GO Biological Process Annotations 2025
Link: http://amigo.geneontology.org/amigo/term/GO:2000234
Set type: biological process
Association: gene-biological process associations from curated gene annotations
Measurement: association by literature curation

Genes (10):
BUD23 DIMT1 RIOK2 HEATR1 UTP15 RIOK1 WDR43 SIRT7 WDR75 TRMT112
